Disease: Bardet-Biedl syndrome 5
Species: Rattus norvegicus
Database: Alliance of Genome Resources disease annotations
Description: A Bardet-Biedl syndrome that has material basis in homozygous mutation in the BBS5 gene on chromosome 2q31.
Identifier: DOID:0110127
Synonyms: BBS5; BBS5-related condition
Parent terms: is a Bardet-Biedl syndrome
Evidence codes: IEA electronic annotation

Associated genes (1):
- Bbs5 (Bardet-Biedl syndrome 5): implicated via orthology, IEA based on BBS5 (Hsa), Bbs5 (Mmu)
